# fatal familial insomnia

Organism: Homo sapiens
Source: Rat Genome Database disease ontology annotations
Evidence codes: EXP inferred from experiment; IAGP association of genotype and phenotype; IEP expression pattern; ISS sequence or structural similarity

A prion disease that is characterized by insomnia, hallucinations, dementia and death, located in the brain.

Genes annotated directly (3):
- MIR146A (microRNA 146a): susceptibility, IAGP PMID:29216791
- NEFL (neurofilament light chain): IEP PMID:30048013
- PRNP (prion protein (Kanno blood group)): EXP from CTD; IAGP from OMIM; IAGP from ClinVar PMID:10050890; 5 more

Identifier: DOID:0050433
Synonyms: familial fatal insomnias; FFI
Parent terms: is a prion disease; is a Sleep Initiation and Maintenance Disorders
